# POFUT1

Organism: Homo sapiens
Source: miEAA, miRTarBase mature

microRNAs (83):
hsa-miR-548a-3p hsa-miR-1306-5p hsa-miR-4418 hsa-miR-4782-5p hsa-miR-378j hsa-miR-122-5p hsa-miR-4477a hsa-miR-548e-3p hsa-miR-3188 hsa-miR-4753-5p hsa-miR-1255a hsa-miR-1976 hsa-miR-1266-5p hsa-miR-20a-5p hsa-miR-6777-3p hsa-miR-665 hsa-miR-942-5p hsa-miR-2277-3p hsa-miR-548ar-3p hsa-miR-6892-3p hsa-miR-3664-3p hsa-miR-548az-3p hsa-miR-106b-5p hsa-miR-2467-5p hsa-miR-519d-3p
hsa-miR-5706 hsa-miR-548f-3p hsa-miR-330-5p hsa-miR-16-5p hsa-miR-20b-5p hsa-miR-509-3-5p hsa-miR-17-5p hsa-miR-3191-5p hsa-miR-518c-5p hsa-miR-4726-3p hsa-miR-3944-5p hsa-miR-92b-3p hsa-miR-6839-5p hsa-miR-6824-3p hsa-miR-150-5p hsa-miR-6772-3p hsa-miR-4279 hsa-miR-1321 hsa-miR-4311 hsa-miR-4756-5p hsa-miR-6764-5p hsa-miR-148a-3p hsa-miR-6840-3p hsa-miR-3121-3p hsa-miR-1255b-5p
hsa-miR-642a-5p hsa-miR-6770-5p hsa-miR-93-5p hsa-miR-124-3p hsa-miR-4518 hsa-miR-5582-3p hsa-miR-2276-5p hsa-miR-502-5p hsa-miR-6744-5p hsa-miR-509-5p hsa-miR-1237-3p hsa-miR-186-3p hsa-miR-6764-3p hsa-miR-498-5p hsa-miR-1915-3p hsa-miR-6885-3p hsa-miR-6868-3p hsa-miR-6768-3p hsa-miR-129-5p hsa-miR-1248 hsa-miR-3180-5p hsa-miR-298 hsa-miR-6884-5p hsa-miR-6083 hsa-miR-3975
hsa-miR-326 hsa-miR-126-5p hsa-miR-4768-3p hsa-miR-143-5p hsa-miR-548av-3p hsa-miR-4739 hsa-miR-4433a-3p hsa-miR-485-5p
